ZNF558 (zinc finger protein 558)
Homo sapiens, ChEA3 tissue library, brain

Content: genes co-expressed with the factor in samples of this tissue

Co-expressed genes (300):
UTP20, TCP11L1, PGBD1, INTS6L, RP11-726G1.1, SF3B1, ADNP, TTC33, RP11-599J14.2, NEUROG2, RPS23P10, GCSAML, ALPK1, RP11-749H20.3, GJA3, SLC22A25, ANKRD26, KCNJ14, PABPC1P11, ABHD12B, PAN2, USHBP1, PTBP2, SLFNL1, OTUD6A,
C6orf141, SEMA3A, OVOS2P, C4BPB, ALOX15B, PTPN7, RP11-153M7.3, ADH4, ZNF266, SSX9P, RP11-484L7.2, ACSM2A, DDX51, TMEM236, ANAPC4, SLFN12L, ANKRD10, RP11-551L14.8, REXO1L1P, ACSM2B, CYP2W1, FRRS1, TCF23, SOX9, PDE6A,
RP11-515E23.1, ZFAT, ZEB1, STK31, ZNF8, HAUS3, RDH16, KDM3A, RP11-307A17.2, UGT2A1, RP11-572P18.1, ZNF292, NUP160, ZNF662, SEC14L6, TNFRSF9, CFAP69, DELEC1, SRSF3, ZNF66, SHPRH, CD99P1, SLC30A2, EFCAB3, MRPS17P1,
OLA1P3, SYNE2, KDM5A, ACSM6, GALR1, WEE1, SPACA7, CCDC200, WTAP, SLC35F5, TMEM78, ZNF79, RP5-1000K24.2, LDHAL6CP, CCN5, RP11-156G14.6, DUOX2, TEFM, TPH2, PRRG4, RP1-76C18.1, ANKLE1, RPS26P21, ATP5MGP4, SNRPGP10,
CTCFL, TMEM182, GADL1, CLCN3P1, RBM6, DAAM1, ZNF22, ZNF969P, CYSLTR2, LRRC37A7P, STAG3L3, MORC2, F2RL3, CA12, PCDHB13, MAP3K1, RP4-635E18.9, MRM3P1, HTN1, AL023875.1, SOX6, RP11-526A4.1, FKBP4P6, RP11-21I4.2, RP11-673C5.1,
SLC14A2, CTD-2007H13.1, SLC47A1, ZNF665, METTL21EP, PPP2R5E, S100PBP, EFHC1, IGDCC4, PAXBP1, PCMTD1, LINC02898, C4orf36, KIR3DX1, CSNK1A1, SMC6, RP11-386I23.1, TECRL, TNS4, MIR9-1HG, PKD1L2, CTD-2311M21.2, CCDC122, TLK1, RP11-568K15.1,
MZB1, FYB2, AMD1P4, DCLRE1C, MTATP6P15, OCLN, TPTE2P2, CYSLTR1, ARL17B, CTD-2554C21.2, PPP6R3, TMEM67, TXK, ZC3H11D, FOXL2NB, RANBP17, FABP7, CEP83, CFAP107, IARS2P1, SCART1, NIBAN3, AASS, ZBP1, DDX5,
CHP2, SRSF6, TP53BP1, PHIP, GDF5-AS1, SH2D6, CHCHD2P8, NXNL2, AC008072.1, FGD2, EIF4E, BCL2L2-PABPN1, ILDR1, RBBP4, PBOV1, PTPRZ1, CEP162, ATP10B, NUP107, ACOXL, FOXG1, MCOLN3, SACK1F, KLRD1, PLCE1,
PPIP5K2, NBPF14, RIMKLB, RPL7, FANCB, CTB-159G17.3, RP11-384K6.6, CREB5, CFAP299, HAT1, WSB1, IKZF3, SPN, MPPED2, H3-3B, TIMMDC1, SLIRP-OT1, RP11-286N22.8, H2BC21, HCAR1, BNIP3L, CCL28, PLEKHS1, TMEM40, POGZ,
G6PC1, RP11-203I2.2, KRTAP5-9, ETNK1, POTEC, PATE4, RP11-453N18.1, AC022182.2, FAM90A11, CHRM5, ATP6V0D2, RP11-460G11.2, ADGRE2, AGO3, ROR2, EYA4, GSDMA, TEX35, KIAA0586, CDCA8, TP53, SHISAL2A, CA5A, ZNF532, FER1L5,
ANGPT4, AKAP13, SLC22A11, TCAF2, CHCHD2P2, CATSPERB, ZNF528, BMS1P1, ATAD5, SIGLEC10, XDH, AL023806.1, MDS2, TIMM23B, C6orf132, MMS22L, GLYATL1P2, AKR1B15, CLEC17A, ZNF286A, KIF20B, TMEM209, CYP1A2, ARMH4, MTPAP,
ARID2, VNN3P, C3orf70, MOCOS, TRIB2, RGR, PROSER3, ZFHX4, ARL17A, KCNK6, SLC9A4, ACOT11, SYNE3, GIPR, CRACR2A, CLEC4E, TMPRSS11BNL, PARP15, AC009060.1, ERVW-1, CCDC125, REC8, KCNE4, ARHGAP15, SPRY1
